regulation of body fluid levels
Canis lupus familiaris, Gene Ontology annotations

Any process that modulates the levels of body fluids.

Identifier: GO:0050878
Parent terms: is a regulation of biological quality
Child terms with annotated genes: body fluid secretion (17); hemostasis (67); regulation of urine volume (6); regulation of saliva secretion (4); multicellular organismal-level water homeostasis (9); regulation of mucus secretion (2); regulation of pancreatic juice secretion (2); regulation of hemostasis (44); regulation of lactation (2); regulation of renal water transport (1)
Aspect: biological process
Evidence codes: IEA electronic annotation

Genes annotated directly (2):
- EPHB2 (EPH receptor B2): involved in, IEA
- F2 (coagulation factor II, thrombin): involved in, IEA

Further genes annotated to more specific terms (132):
A0A8I3S4Q3, ADAMTS18, ADCY6, ADM, ADM2, ADM5, ADRA2A, ADRA2B, ADRA2C, ADTRP, AGR2, ALOX12, ALOX12B, ANGPT1, ANGPT2, ANGPT4, ANGPTL1, ANGPTL2, ANGPTL3, ANGPTL4, ANGPTL6, ANGPTL7, APOE, APOH, AQP1,
AQP2, AVPR2, AXL, BLOC1S3, BLOC1S4, CAV1, CD36, CD40LG, CD9, CFTR, CHRM1, CHRM3, CPB2, CSN2, CSN3, CTSG, EMILIN2, ENPP4, ENTPD1, ERBB4, F10, F12, F13A1, F13B, F2R,
F2RL1, F2RL2, F2RL3, F3, F5, F7, F8, F9, FBLN1, FERMT3, FGA, FGB, FGF10, FGG, FGL1, FGL2, FIBP, FN1, FOXA2, FOXB1, GATA1, GP9, HGFAC, HPSE, HRG,
IL10RB, INPP5K, ITGB3, KCNMA1, KNG1, LOC119878767, MPIG6B, NEUROG1, NFE2L2, OAS2, OXTR, P2RY1, P2RY12, P2RY2, P2RY8, PDGFB, PDGFRA, PEAR1, PLAU, PLG, PRDX2, PRICKLE1, PRKCD, PRL, PROC,
RAP2B, RASA3, SCNN1A, SCNN1B, SCNN1G, SCT, SERPINC1, SERPIND1, SERPINE1, SERPINF2, SH2B3, SLC4A9, SLC6A4, ST3GAL4, STK39, STXBP3, TFPI2, THBD, THBS1, TIFAB, TMX1, TRAF3IP2, TRPV4, TRPV5, TUBB1,
TYRO3, UBASH3B, VAMP8, VKORC1, VTN, VWF, ZBTB7B
